Gene set: fusion of atlas and occipital bones
Species: Mus musculus (genes given as human orthologs)
Database: Harmonizome dataset MPO Gene-Phenotype Associations
Description: union of elements of the atlas and the bone at the lower, posterior part of the skull into one structure (Mammalian Phenotype Ontology, MP_0010728)
Link: http://www.informatics.jax.org/searches/Phat.cgi?id=MP:0010728
Set type: phenotype
Association: gene-phenotype associations from phenotyping studies of knockout mice
Measurement: association by various assays depending on phenotype

Genes (8):
- CBX2 (chromobox 2)
- CDX1 (caudal type homeobox 1)
- FGFR1 (fibroblast growth factor receptor 1)
- HOXD1 (homeobox D1)
- HOXD3 (homeobox D3)
- RARB (retinoic acid receptor beta)
- RARG (retinoic acid receptor gamma)
- TSHZ1 (teashirt zinc finger homeobox 1)
